# spindle microtubule

Organism: Drosophila melanogaster
Source: Gene Ontology annotations
Aspect: cellular component
Evidence codes: IBA biological aspect of ancestor; IDA direct assay; IMP mutant phenotype

Any microtubule that is part of a mitotic or meiotic spindle; anchored at one spindle pole.

Genes annotated directly (15):
- CLIP-190 (Cytoplasmic linker protein 190): located in, IDA PMID:12538517
- Klp67A (Kinesin-like protein at 67A): located in, IDA PMID:20814910
- alphaTub85E (alpha-Tubulin at 85E): located in, IMP PMID:9188100
- spag4 (sperm-associated antigen 4): colocalizes with, IDA PMID:20647369
- Cp190 (Centrosomal protein 190kD): located in, IDA PMID:26649574
- DCTN1-p150 (Dynactin 1, p150 subunit): located in, IDA PMID:17046997
- galla-1 (galla-1): located in, IDA PMID:25065591
- Mms19 (Mms19): located in, IDA PMID:33211700
- Kebab (Kinetochore and EB1 associated basic protein): located in, IDA PMID:21912673
- Meics (Meiotic central spindle): located in, IDA PMID:11472846
- Eb1 (Eb1): colocalizes with, IDA PMID:15591130
- chb (chromosome bows): is active in, IBA | located in, IDA PMID:10747094; IDA PMID:10899121; IDA PMID:12538517
- sub (subito): colocalizes with, IDA PMID:17077127; IDA PMID:17660552
- tacc (transforming acidic coiled-coil protein): located in, IDA PMID:10637228; IDA PMID:11827981
- mars (mars): located in, IDA PMID:19174464

Genes annotated directly: is active in, IBA (4):
aurA, aurB, CG42399, Klp61F

Further genes annotated to more specific terms (21):
alphaTub84B, btv, dgt6, Dhc98D, Khc-73, kl-2, Klp10A, Klp59C, Klp59D, Lis-1, mad2, mei-38, mora, ncd, pav, polo, Ran, rod, shot, Zw10, Zwilch

Identifier: GO:0005876
Parent terms: is a microtubule; part of spindle
Child terms with annotated genes: astral microtubule (9); polar microtubule (2); kinetochore microtubule (14); mitotic spindle microtubule (5)
